Organism: Homo sapiens
Source: Harmonizome dataset GO Biological Process Annotations
Set type: biological process
Association: gene-biological process associations from curated gene annotations
Measurement: association by literature curation

Genes (9):
PACS2, TRAPPC8, ATG9A, WIPI1, MFN2, WDR45, STX17, WIPI2, WDR45B

Set: protein localization to pre-autophagosomal structure
Any process in which a protein is transported to, or maintained at, the pre-autophagosomal structure (PAS). (Gene Ontology, GO_0034497)
Link: http://amigo.geneontology.org/amigo/term/GO:0034497
